Organism: Gallus gallus
Source: Gene Ontology annotations
Aspect: biological process
Evidence codes: IBA biological aspect of ancestor; IDA direct assay; IEA electronic annotation; IMP mutant phenotype

Genes annotated directly (2):
- MMP2 (matrix metallopeptidase 2): involved in, IMP (occurs in mesenchymal stem cell) PMID:17604018; IDA (occurs in limb mesenchyme; occurs in mesenchymal stem cell; happens during cartilage development) PMID:20828368
- ITGB1BP1 (integrin subunit beta 1 binding protein 1): involved in, IBA; IEA

Genes annotated directly: involved in, IEA (11):
ARHGAP6, CAPN2, CUL5, DLC1, DMTN, DUSP22, FAM107A, PHLDB2, PTEN, RCC2, RNF7

GO term: negative regulation of focal adhesion assembly
Any process that stops, prevents, or reduces the frequency, rate or extent of focal adhesion assembly, the establishment and maturation of focal adhesions.
Identifier: GO:0051895
Synonyms: down regulation of focal adhesion formation; down-regulation of focal adhesion formation; downregulation of focal adhesion formation
Parent terms: is a negative regulation of cell-matrix adhesion; is a regulation of focal adhesion assembly; is a negative regulation of cell-substrate junction organization; is a negative regulation of cell junction assembly
Regulates: negatively regulates focal adhesion assembly
